Organism: Homo sapiens
Source: GTRD 20.06 (part 2 of 5)
Method: at least one ChIP-seq meta-cluster of the factor in the promoter, -1000 to +100 bp from the transcription start site

Bound genes, continued:
CYB5R1, CYB5R2, CYB5R3, CYB5R5, CYBA, CYBC1, CYC1, CYCS, CYFIP1, CYLD, CYLD-AS1, CYP1A1, CYP1B1, CYP20A1, CYP24A1, CYP26A1, CYP2E1, CYP2J2, CYP2R1, CYP2S1, CYP39A1, CYP4V2, CYP51A1, CYP51A1-AS1, CYREN,
CYRIB, CYSTM1, CYTH1, CYTH2, CZIB, CZIB-DT, DAAM1, DAB1, DAB2, DAB2IP, DACH1, DACH2, DACT1, DACT3, DACT3-AS1, DAD1, DAG1, DAGLA, DAGLB, DALRD3, DANCR, DAP, DAP3, DAPK1, DAPK2,
DAPK3, DARS1, DARS2, DAW1, DAZAP1, DAZAP2, DBF4, DBF4B, DBI, DBIL5P, DBNL, DBP, DBT, DBX2, DCAF11, DCAF12, DCAF13, DCAF15, DCAF17, DCAF5, DCAF6, DCAF7, DCAF8, DCAKD, DCBLD1,
DCBLD2, DCDC1, DCDC2B, DCHS2, DCK, DCLK1, DCLK2, DCLRE1A, DCLRE1B, DCLRE1C, DCP1A, DCP1B, DCP2, DCPH1, DCTN1, DCTN2, DCTN3, DCTN4, DCTN5, DCTN6, DCTN6-DT, DCTPP1, DCUN1D1, DCUN1D2, DCUN1D3,
DCUN1D4, DCUN1D5, DCXR, DCXR-DT, DDA1, DDAH1, DDAH2, DDB1, DDB2, DDHD1, DDHD1-DT, DDHD2, DDI2, DDIT3, DDIT4, DDN, DDX1, DDX10, DDX11, DDX11-AS1, DDX17, DDX18, DDX19A, DDX19A-DT, DDX19B,
DDX20, DDX23, DDX24, DDX25, DDX27, DDX31, DDX39A, DDX39B, DDX39B-AS1, DDX3X, DDX41, DDX42, DDX46, DDX47, DDX5, DDX50, DDX51, DDX52, DDX55, DDX56, DDX59, DDX59-AS1, DDX6, DDX60L, DEAF1,
DECR2, DEDD, DEDD2, DEF8, DEGS1, DELE1, DEMA1, DENND10, DENND1B, DENND2B, DENND2C, DENND3, DENND3-AS1, DENND4A, DENND4B, DENND4C, DENND5A, DENND5B, DENND5B-AS1, DENND6A, DENND6A-DT, DENND6B, DEPDC1, DEPDC1B, DEPDC4,
DEPDC5, DEPP1, DEPTOR, DERA, DERL3, DESI2, DET1, DEXI, DFFA, DFFB, DGAT1, DGAT2, DGCR2, DGCR6L, DGCR8, DGKA, DGKE, DGKG, DGKH, DGKQ, DGKZ, DGLUCY, DGUOK, DHCR7, DHCR7-DT,
DHDDS, DHDH, DHFR, DHFR2, DHODH, DHRS11, DHRS12, DHRS13, DHRS3, DHRS4, DHRS4-AS1, DHRS7, DHTKD1, DHX16, DHX29, DHX30, DHX32, DHX33, DHX34, DHX35, DHX37, DHX38, DHX40, DHX57, DHX8,
DIABLO, DIAPH1, DIAPH3, DICER1-AS1, DIDO1, DIP2A, DIP2C, DIPK1A, DIPK2A, DIRC3, DIS3, DIS3L, DIS3L-AS1, DIS3L2, DISP3, DIXDC1, DKC1, DKK1, DKKL1, DLAT, DLC1, DLD, DLEU2, DLG1, DLG1-AS1,
DLG3, DLG4, DLG5, DLGAP4, DLGAP4-AS1, DLL1, DLL3, DLX2-DT, DLX3, DLX5, DLX6, DMAC2L, DMAP1, DMC1, DMGDH, DMRT3, DMRTA1, DMTF1, DMTF1-AS1, DMTN, DMWD, DMXL1, DMXL2, DNA2, DNAAF1,
DNAAF11, DNAAF19, DNAAF3, DNAAF3-AS1, DNAAF4, DNAAF4-CCPG1, DNAAF5, DNAAF8, DNAH11, DNAH12, DNAH14, DNAH2, DNAH6, DNAI1, DNAI3, DNAI4, DNAI7, DNAJA1, DNAJA2, DNAJA2-DT, DNAJA3, DNAJB1, DNAJB11, DNAJB12, DNAJB14,
DNAJB2, DNAJB4, DNAJB5, DNAJB5-DT, DNAJB6, DNAJB9, DNAJC1, DNAJC11, DNAJC13, DNAJC14, DNAJC16, DNAJC17, DNAJC18, DNAJC19, DNAJC2, DNAJC21, DNAJC24, DNAJC25, DNAJC25-GNG10, DNAJC27, DNAJC27-AS1, DNAJC28, DNAJC30, DNAJC5, DNAJC6,
DNAJC7, DNAJC8, DNAJC9, DNAJC9-AS1, DNAL1, DNASE1, DNASE2, DNER, DNM1, DNM1L, DNM2, DNM3, DNMBP-AS1, DNMT1, DNPEP, DNPEP-AS1, DNTTIP1, DNTTIP2, DOC2A, DOCK1, DOCK11, DOCK5, DOCK6, DOCK9, DOHH,
DOK4, DOLK, DOLPP1, DOP1A, DOP1B, DORIP1, DOT1L, DPAGT1, DPCD, DPF1, DPF2, DPF3, DPH1, DPH5, DPH5-DT, DPH6, DPH6-DT, DPH7, DPM2, DPM3, DPP3, DPP8, DPP9, DPY19L2, DPY19L2P1,
DPY19L2P3, DPY19L4, DPY30, DPYD, DPYSL2, DPYSL3, DPYSL5, DR1, DRAM1, DRAM2, DRAP1, DRC10, DRC12, DRC2, DRC3, DRC4, DRC7, DRC9, DRD2, DRG1, DRG2, DROSHA, DSC2, DSCC1, DSCR9,
DSE, DSEL, DSN1, DSP, DSP-AS1, DST, DSTN, DSTYK, DTD1, DTD2, DTL, DTNA, DTNB, DTWD1, DTWD2, DTX3, DUS1L, DUS2, DUS3L, DUS4L, DUSP10, DUSP11, DUSP12, DUSP16, DUSP18,
DUSP19, DUSP22, DUSP28, DUSP3, DUSP4, DUSP5, DUSP6, DUSP8, DUSP9, DUT, DVL2, DVL3, DXO, DYM, DYNC1H1, DYNC1I2, DYNC1LI1, DYNC2I1, DYNC2I2, DYNLL1, DYNLL2-DT, DYNLRB2, DYNLT1, DYNLT2B, DYNLT3,
DYNLT4, DYRK1A, DYRK1B, DYRK2, DYRK4, DZANK1, DZIP1, DZIP1L, DZIP3, E2F2, E2F3, E2F4, E2F5, E2F6, E2F7, E2F8, E4F1, EAF1, EAF2, EAPP, EARS2, EBAG9, EBF1, EBF2, EBF3,
EBLN3P, EBP, ECD, ECE1-AS1, ECE2, ECEL1, ECH1, ECHDC1, ECHDC3, ECI1, ECI2, ECI2-DT, ECPAS, ECSIT, ECT2, EDA, EDC3, EDC4, EDEM2, EDEM3, EDF1, EDIL3, EDIL3-DT, EDN1, EDNRB,
EDRF1, EEA1, EED, EEF1A1, EEF1A1P23, EEF1AKMT1, EEF1AKMT2, EEF1AKMT3, EEF1D, EEF1E1, EEF1G, EEF2, EEF2K, EEF2KMT, EEFSEC, EEIG1, EEIG2, EEPD1, EFCAB10, EFCAB14, EFCAB5, EFCAB6, EFCAB6-DT, EFEMP1, EFEMP2,
EFHB, EFHC1, EFHD1, EFNA3, EFNA4, EFNA4-EFNA3, EFNA5, EFNB1, EFNB3, EFR3A, EFR3B, EFTUD2, EGFLAM, EGLN2, EGR1, EGR3, EGR4, EHBP1, EHD1, EHD2, EHD4, EHHADH, EHMT1, EHMT2, EI24,
EID2B, EIF1, EIF1AD, EIF1AX, EIF1B, EIF2AK1, EIF2AK3, EIF2AK3-DT, EIF2B1, EIF2B3, EIF2B4, EIF2B5, EIF2D, EIF2S1, EIF2S2, EIF2S3, EIF3A, EIF3B, EIF3D, EIF3E, EIF3F, EIF3G, EIF3H, EIF3J, EIF3J-DT,
EIF3K, EIF3L, EIF3M, EIF4A1, EIF4A2, EIF4A3, EIF4B, EIF4E1B, EIF4E2, EIF4E3, EIF4EBP2, EIF4ENIF1, EIF4G2, EIF4G3, EIF4H, EIF5, EIF5A, EIF5B, EIF6, EIPR1, ELAC1, ELAC2, ELAPOR1, ELAPOR2, ELAVL1,
ELAVL2, ELF1, ELF2, ELFN1-AS1, ELK1, ELK4, ELL, ELL2, ELL3, ELMO1, ELMO2, ELMO2P1, ELMOD3, ELN-AS1, ELOA, ELOA-AS1, ELOB, ELOC, ELOF1, ELOVL1, ELOVL2-AS1, ELOVL5, ELOVL7, ELP1, ELP2,
ELP3, ELP4, ELP6, ELSPBP1, EMB, EMBP1, EMC1, EMC1-AS1, EMC10, EMC3, EMC4, EMC6, EMC7, EMC8, EMD, EME2, EMG1, EMG1-1, EML1, EML2, EML3, EML4, EML5, EML6, EMP2,
EMP3, EMSY, EMSY-DT, EMX1, EMX2, EMX2OS, EN2, EN2-DT, ENAH, ENDOG, ENDOV, ENGASE, ENHO, ENKD1, ENKUR, ENO1, ENO1-AS1, ENO2, ENO3, ENOPH1, ENOX1, ENOX2, ENPP3, ENPP4, ENPP5,
ENSA, ENSG00000004866, ENSG00000064489, ENSG00000100101, ENSG00000105793, ENSG00000111780, ENSG00000111850, ENSG00000112541, ENSG00000115239, ENSG00000116957, ENSG00000119812, ENSG00000120341, ENSG00000120709, ENSG00000124224, ENSG00000124593, ENSG00000130703, ENSG00000133961, ENSG00000139323, ENSG00000140650, ENSG00000141858, ENSG00000141979, ENSG00000142539, ENSG00000144455, ENSG00000145391, ENSG00000145979,
ENSG00000148362, ENSG00000152926, ENSG00000154874, ENSG00000156273, ENSG00000158169, ENSG00000158747, ENSG00000159216, ENSG00000159239, ENSG00000159712, ENSG00000163156, ENSG00000164053, ENSG00000164393, ENSG00000164616, ENSG00000165121, ENSG00000166272, ENSG00000166848, ENSG00000167774, ENSG00000167807, ENSG00000168852, ENSG00000169093, ENSG00000170919, ENSG00000171570, ENSG00000173366, ENSG00000176124, ENSG00000176222,
ENSG00000176289, ENSG00000176700, ENSG00000177337, ENSG00000178082, ENSG00000178636, ENSG00000178882, ENSG00000179038, ENSG00000179082, ENSG00000180071, ENSG00000180385, ENSG00000181222, ENSG00000182257, ENSG00000186184, ENSG00000186301, ENSG00000186448, ENSG00000186831, ENSG00000186854, ENSG00000187812, ENSG00000188002, ENSG00000188185, ENSG00000188223, ENSG00000188280, ENSG00000196096, ENSG00000196301, ENSG00000196605,
ENSG00000196826, ENSG00000196951, ENSG00000197182, ENSG00000197445, ENSG00000197536, ENSG00000197912, ENSG00000198106, ENSG00000200084, ENSG00000202360, ENSG00000203441, ENSG00000203497, ENSG00000203546, ENSG00000203706, ENSG00000203761, ENSG00000203804, ENSG00000204055, ENSG00000204060, ENSG00000204709, ENSG00000204860, ENSG00000205464, ENSG00000205534, ENSG00000205971, ENSG00000206145, ENSG00000206417, ENSG00000206828,
ENSG00000212127, ENSG00000212978, ENSG00000213160, ENSG00000213297, ENSG00000213888, ENSG00000213904, ENSG00000214161, ENSG00000214347, ENSG00000214439, ENSG00000214559, ENSG00000214646, ENSG00000214796, ENSG00000214826, ENSG00000214999, ENSG00000215154, ENSG00000215447, ENSG00000215478, ENSG00000215790, ENSG00000215878, ENSG00000216775, ENSG00000217643, ENSG00000217801, ENSG00000218586, ENSG00000218748, ENSG00000219993,
ENSG00000220412, ENSG00000220804, ENSG00000221990, ENSG00000223398, ENSG00000223478, ENSG00000223508, ENSG00000223635, ENSG00000223653, ENSG00000223725, ENSG00000223734, ENSG00000223745, ENSG00000223797, ENSG00000223804, ENSG00000223813, ENSG00000223935, ENSG00000224032, ENSG00000224043, ENSG00000224086, ENSG00000224157, ENSG00000224311, ENSG00000224358, ENSG00000224441, ENSG00000224505, ENSG00000224579, ENSG00000224616,
ENSG00000224647, ENSG00000224786, ENSG00000224897, ENSG00000224988, ENSG00000225039, ENSG00000225264, ENSG00000225422, ENSG00000225506, ENSG00000225675, ENSG00000225850, ENSG00000225880, ENSG00000225938, ENSG00000225975, ENSG00000225979, ENSG00000225981, ENSG00000226054, ENSG00000226200, ENSG00000226314, ENSG00000226355, ENSG00000226419, ENSG00000226435, ENSG00000226644, ENSG00000226756, ENSG00000226803, ENSG00000226819,
ENSG00000226856, ENSG00000226864, ENSG00000226912, ENSG00000226944, ENSG00000226945, ENSG00000227014, ENSG00000227110, ENSG00000227141, ENSG00000227295, ENSG00000227398, ENSG00000227492, ENSG00000227540, ENSG00000227543, ENSG00000227671, ENSG00000227702, ENSG00000227775, ENSG00000227907, ENSG00000227946, ENSG00000228015, ENSG00000228043, ENSG00000228065, ENSG00000228144, ENSG00000228175, ENSG00000228201, ENSG00000228265,
ENSG00000228274, ENSG00000228288, ENSG00000228293, ENSG00000228323, ENSG00000228327, ENSG00000228328, ENSG00000228350, ENSG00000228393, ENSG00000228485, ENSG00000228506, ENSG00000228737, ENSG00000228801, ENSG00000228839, ENSG00000228903, ENSG00000228917, ENSG00000228956, ENSG00000229204, ENSG00000229291, ENSG00000229334, ENSG00000229388, ENSG00000229539, ENSG00000229582, ENSG00000229590, ENSG00000229666, ENSG00000229759,
ENSG00000229766, ENSG00000229862, ENSG00000229931, ENSG00000229947, ENSG00000229989, ENSG00000230021, ENSG00000230084, ENSG00000230091, ENSG00000230183, ENSG00000230185, ENSG00000230216, ENSG00000230310, ENSG00000230530, ENSG00000230641, ENSG00000230658, ENSG00000230866, ENSG00000230952, ENSG00000231154, ENSG00000231170, ENSG00000231188, ENSG00000231294, ENSG00000231304, ENSG00000231424, ENSG00000231441, ENSG00000231566,
ENSG00000231584, ENSG00000231653, ENSG00000231770, ENSG00000231808, ENSG00000231856, ENSG00000231881, ENSG00000231909, ENSG00000231916, ENSG00000232022, ENSG00000232046, ENSG00000232065, ENSG00000232098, ENSG00000232104, ENSG00000232412, ENSG00000232480, ENSG00000232504, ENSG00000232912, ENSG00000232983, ENSG00000233058, ENSG00000233396, ENSG00000233509, ENSG00000233547, ENSG00000233723, ENSG00000233797, ENSG00000233825,
ENSG00000233858, ENSG00000233871, ENSG00000233975, ENSG00000234062, ENSG00000234076, ENSG00000234233, ENSG00000234279, ENSG00000234323, ENSG00000234336, ENSG00000234350, ENSG00000234494, ENSG00000234509, ENSG00000234569, ENSG00000234571, ENSG00000234636, ENSG00000234690, ENSG00000234695, ENSG00000235042, ENSG00000235084, ENSG00000235189, ENSG00000235214, ENSG00000235354, ENSG00000235501, ENSG00000235924, ENSG00000235944,
ENSG00000236200, ENSG00000236269, ENSG00000236347, ENSG00000236405, ENSG00000236514, ENSG00000236519, ENSG00000236617, ENSG00000236648, ENSG00000236677, ENSG00000237004, ENSG00000237021, ENSG00000237054, ENSG00000237268, ENSG00000237276, ENSG00000237298, ENSG00000237301, ENSG00000237331, ENSG00000237419, ENSG00000237436, ENSG00000237499, ENSG00000237753, ENSG00000237786, ENSG00000237854, ENSG00000237863, ENSG00000237945,
ENSG00000238045, ENSG00000238058, ENSG00000238123, ENSG00000238166, ENSG00000238287, ENSG00000238290, ENSG00000239523, ENSG00000239544, ENSG00000239911, ENSG00000239969, ENSG00000239985, ENSG00000240050, ENSG00000240063, ENSG00000240790, ENSG00000241990, ENSG00000242073, ENSG00000242242, ENSG00000242337, ENSG00000243024, ENSG00000243479, ENSG00000243491, ENSG00000243766, ENSG00000244036, ENSG00000244153, ENSG00000244300,
ENSG00000244560, ENSG00000244619, ENSG00000244627, ENSG00000244649, ENSG00000244879, ENSG00000245281, ENSG00000245322, ENSG00000245552, ENSG00000245694, ENSG00000245750, ENSG00000245768, ENSG00000245904, ENSG00000245910, ENSG00000245958, ENSG00000246250, ENSG00000246263, ENSG00000246560, ENSG00000246596, ENSG00000246982, ENSG00000247199, ENSG00000247324, ENSG00000247735, ENSG00000248050, ENSG00000248101, ENSG00000248121,
ENSG00000248127, ENSG00000248161, ENSG00000248235, ENSG00000248275, ENSG00000248278, ENSG00000248587, ENSG00000248884, ENSG00000248925, ENSG00000248993, ENSG00000249112, ENSG00000249116, ENSG00000249240, ENSG00000249421, ENSG00000249494, ENSG00000249572, ENSG00000249599, ENSG00000249740, ENSG00000249819, ENSG00000249846, ENSG00000249898, ENSG00000249967, ENSG00000249996, ENSG00000250129, ENSG00000250159, ENSG00000250222,
ENSG00000250264, ENSG00000250299, ENSG00000250343, ENSG00000250344, ENSG00000250432, ENSG00000250600, ENSG00000250622, ENSG00000250629, ENSG00000250634, ENSG00000250654, ENSG00000250666, ENSG00000250762, ENSG00000250770, ENSG00000250929, ENSG00000250979, ENSG00000251131, ENSG00000251209, ENSG00000251249, ENSG00000251298, ENSG00000251439, ENSG00000251445, ENSG00000251508, ENSG00000251535, ENSG00000251537, ENSG00000251680,
ENSG00000252211, ENSG00000253172, ENSG00000253266, ENSG00000253320, ENSG00000253395, ENSG00000253477, ENSG00000253549, ENSG00000253553, ENSG00000253582, ENSG00000253603, ENSG00000253618, ENSG00000253653, ENSG00000253695, ENSG00000254027, ENSG00000254333, ENSG00000254348, ENSG00000254363, ENSG00000254483, ENSG00000254553, ENSG00000254554, ENSG00000254635, ENSG00000254670, ENSG00000254678, ENSG00000254732, ENSG00000254762,
ENSG00000254791, ENSG00000254854, ENSG00000254860, ENSG00000254929, ENSG00000255045, ENSG00000255073, ENSG00000255104, ENSG00000255121, ENSG00000255139, ENSG00000255234, ENSG00000255236, ENSG00000255254, ENSG00000255292, ENSG00000255339, ENSG00000255439, ENSG00000255507, ENSG00000255517, ENSG00000255568, ENSG00000255663, ENSG00000255835, ENSG00000255872, ENSG00000255921, ENSG00000255966, ENSG00000255992, ENSG00000256028,
ENSG00000256030, ENSG00000256073, ENSG00000256083, ENSG00000256155, ENSG00000256206, ENSG00000256248, ENSG00000256377, ENSG00000256407, ENSG00000256500, ENSG00000256566, ENSG00000256594, ENSG00000256632, ENSG00000256646, ENSG00000256742, ENSG00000256825, ENSG00000256861, ENSG00000256943, ENSG00000256966, ENSG00000257052, ENSG00000257126, ENSG00000257155, ENSG00000257303, ENSG00000257327, ENSG00000257355, ENSG00000257379,
ENSG00000257433, ENSG00000257488, ENSG00000257489, ENSG00000257520, ENSG00000257718, ENSG00000257800, ENSG00000257808, ENSG00000257830, ENSG00000257921, ENSG00000258017, ENSG00000258048, ENSG00000258072, ENSG00000258077, ENSG00000258086, ENSG00000258101, ENSG00000258285, ENSG00000258311, ENSG00000258325, ENSG00000258384, ENSG00000258446, ENSG00000258457, ENSG00000258465, ENSG00000258539, ENSG00000258568, ENSG00000258569,
ENSG00000258633, ENSG00000258653, ENSG00000258655, ENSG00000258674, ENSG00000258677, ENSG00000258691, ENSG00000258704, ENSG00000258728, ENSG00000258743, ENSG00000258748, ENSG00000258777, ENSG00000258790, ENSG00000258881, ENSG00000258924, ENSG00000258957, ENSG00000258982, ENSG00000259054, ENSG00000259066, ENSG00000259080, ENSG00000259088, ENSG00000259115, ENSG00000259130, ENSG00000259132, ENSG00000259164, ENSG00000259242,
ENSG00000259251, ENSG00000259285, ENSG00000259316, ENSG00000259319, ENSG00000259347, ENSG00000259354, ENSG00000259467, ENSG00000259498, ENSG00000259522, ENSG00000259577, ENSG00000259591, ENSG00000259595, ENSG00000259621, ENSG00000259687, ENSG00000259788, ENSG00000259826, ENSG00000259867, ENSG00000259943, ENSG00000260000, ENSG00000260007, ENSG00000260018, ENSG00000260057, ENSG00000260081, ENSG00000260093, ENSG00000260101,
ENSG00000260170, ENSG00000260173, ENSG00000260219, ENSG00000260233, ENSG00000260249, ENSG00000260274, ENSG00000260281, ENSG00000260341, ENSG00000260342, ENSG00000260352, ENSG00000260404, ENSG00000260430, ENSG00000260455, ENSG00000260469, ENSG00000260493, ENSG00000260498, ENSG00000260519, ENSG00000260526, ENSG00000260537, ENSG00000260565, ENSG00000260572, ENSG00000260608, ENSG00000260641, ENSG00000260669, ENSG00000260714,
ENSG00000260729, ENSG00000260735, ENSG00000260742, ENSG00000260774, ENSG00000260776, ENSG00000260806, ENSG00000260874, ENSG00000260927, ENSG00000260992, ENSG00000261002, ENSG00000261067, ENSG00000261071, ENSG00000261147, ENSG00000261202, ENSG00000261220, ENSG00000261303, ENSG00000261348, ENSG00000261420, ENSG00000261423, ENSG00000261431, ENSG00000261459, ENSG00000261485, ENSG00000261487, ENSG00000261514, ENSG00000261553,
ENSG00000261575, ENSG00000261717, ENSG00000261832, ENSG00000261886, ENSG00000262001, ENSG00000262099, ENSG00000262304, ENSG00000262481, ENSG00000262583, ENSG00000262633, ENSG00000262660, ENSG00000262728, ENSG00000262879, ENSG00000263020, ENSG00000263063, ENSG00000263212, ENSG00000263307, ENSG00000263369, ENSG00000263585, ENSG00000263620, ENSG00000263809, ENSG00000263884, ENSG00000263917, ENSG00000263934, ENSG00000264070,
ENSG00000264174, ENSG00000264187, ENSG00000264289, ENSG00000264300, ENSG00000264538, ENSG00000264545, ENSG00000264589, ENSG00000264668, ENSG00000264920, ENSG00000264970, ENSG00000265008, ENSG00000265028, ENSG00000265342, ENSG00000265818, ENSG00000266013, ENSG00000266036, ENSG00000266050, ENSG00000266149, ENSG00000266202, ENSG00000266824, ENSG00000266913, ENSG00000266969, ENSG00000267001, ENSG00000267002, ENSG00000267022,
ENSG00000267059, ENSG00000267110, ENSG00000267120, ENSG00000267121, ENSG00000267140, ENSG00000267144, ENSG00000267173, ENSG00000267174, ENSG00000267188, ENSG00000267191, ENSG00000267228, ENSG00000267261, ENSG00000267265, ENSG00000267280, ENSG00000267282, ENSG00000267314, ENSG00000267321, ENSG00000267340, ENSG00000267395, ENSG00000267416, ENSG00000267475, ENSG00000267477, ENSG00000267552, ENSG00000267676, ENSG00000267699,
ENSG00000267706, ENSG00000267740, ENSG00000267750, ENSG00000267751, ENSG00000267778, ENSG00000267852, ENSG00000267952, ENSG00000268061, ENSG00000268107, ENSG00000268133, ENSG00000268163, ENSG00000268173, ENSG00000268266, ENSG00000268400, ENSG00000268643, ENSG00000268750, ENSG00000268790, ENSG00000268797, ENSG00000268870, ENSG00000268889, ENSG00000269026, ENSG00000269054, ENSG00000269107, ENSG00000269172, ENSG00000269307,
ENSG00000269388, ENSG00000269476, ENSG00000269516, ENSG00000269519, ENSG00000269533, ENSG00000269590, ENSG00000269749, ENSG00000269755, ENSG00000269859, ENSG00000269921, ENSG00000269961, ENSG00000269968, ENSG00000270024, ENSG00000270069, ENSG00000270090, ENSG00000270136, ENSG00000270177, ENSG00000270299, ENSG00000270316, ENSG00000270332, ENSG00000270344, ENSG00000270419, ENSG00000270562, ENSG00000270607, ENSG00000270673,
ENSG00000270761, ENSG00000270775, ENSG00000270876, ENSG00000271040, ENSG00000271099, ENSG00000271119, ENSG00000271200, ENSG00000271253, ENSG00000271335, ENSG00000271361, ENSG00000271380, ENSG00000271474, ENSG00000271538, ENSG00000271576, ENSG00000271707, ENSG00000271741, ENSG00000271849, ENSG00000271853, ENSG00000271855, ENSG00000271857, ENSG00000271938, ENSG00000272057, ENSG00000272081, ENSG00000272086, ENSG00000272139,
ENSG00000272145, ENSG00000272146, ENSG00000272162, ENSG00000272172, ENSG00000272192, ENSG00000272269, ENSG00000272277, ENSG00000272410, ENSG00000272438, ENSG00000272459, ENSG00000272502, ENSG00000272523, ENSG00000272525, ENSG00000272562, ENSG00000272617, ENSG00000272645, ENSG00000272647, ENSG00000272657, ENSG00000272663, ENSG00000272677, ENSG00000272693, ENSG00000272710, ENSG00000272721, ENSG00000272741, ENSG00000272772,
ENSG00000272822, ENSG00000272853, ENSG00000272888, ENSG00000272896, ENSG00000272921, ENSG00000272933, ENSG00000272969, ENSG00000272980, ENSG00000272994, ENSG00000273004, ENSG00000273025, ENSG00000273062, ENSG00000273106, ENSG00000273129, ENSG00000273154, ENSG00000273179, ENSG00000273189, ENSG00000273269, ENSG00000273270, ENSG00000273297, ENSG00000273299, ENSG00000273340, ENSG00000273345, ENSG00000273432, ENSG00000273537,
ENSG00000273541, ENSG00000273571, ENSG00000273596, ENSG00000273654, ENSG00000273674, ENSG00000273724, ENSG00000273734, ENSG00000273784, ENSG00000274259, ENSG00000274265, ENSG00000274269, ENSG00000274322, ENSG00000274396, ENSG00000274430, ENSG00000274605, ENSG00000274642, ENSG00000274760, ENSG00000274798, ENSG00000274864, ENSG00000274874, ENSG00000274922, ENSG00000274934, ENSG00000275038, ENSG00000275198, ENSG00000275294,
ENSG00000275406, ENSG00000275589, ENSG00000275613, ENSG00000275645, ENSG00000275646, ENSG00000275674, ENSG00000276087, ENSG00000276089, ENSG00000276100, ENSG00000276116, ENSG00000276302, ENSG00000276386, ENSG00000276528, ENSG00000276609, ENSG00000276673, ENSG00000276784, ENSG00000276991, ENSG00000277108, ENSG00000277142, ENSG00000277444, ENSG00000277460, ENSG00000277511, ENSG00000277524, ENSG00000277583, ENSG00000277602,
ENSG00000277653, ENSG00000277694, ENSG00000277830, ENSG00000277867, ENSG00000278013, ENSG00000278144, ENSG00000278905, ENSG00000278922, ENSG00000278952, ENSG00000278966, ENSG00000278982, ENSG00000279036, ENSG00000279048, ENSG00000279073, ENSG00000279086, ENSG00000279140, ENSG00000279161, ENSG00000279198, ENSG00000279212, ENSG00000279227, ENSG00000279259, ENSG00000279329, ENSG00000279362, ENSG00000279369, ENSG00000279407,
ENSG00000279422, ENSG00000279431, ENSG00000279491, ENSG00000279539, ENSG00000279601, ENSG00000279613, ENSG00000279617, ENSG00000279629, ENSG00000279631, ENSG00000279673, ENSG00000279689, ENSG00000279694, ENSG00000279699, ENSG00000279708, ENSG00000279753, ENSG00000279781, ENSG00000279809, ENSG00000279840, ENSG00000279859, ENSG00000279879, ENSG00000279901, ENSG00000279988, ENSG00000280040, ENSG00000280046, ENSG00000280050,
ENSG00000280129, ENSG00000280132, ENSG00000280155, ENSG00000280161, ENSG00000280177, ENSG00000280186, ENSG00000280194, ENSG00000280211, ENSG00000280229, ENSG00000280233, ENSG00000280247, ENSG00000280266, ENSG00000280277, ENSG00000280311, ENSG00000280331, ENSG00000280367, ENSG00000280406, ENSG00000280426, ENSG00000280440, ENSG00000280530, ENSG00000280607, ENSG00000280671, ENSG00000280717, ENSG00000280734, ENSG00000280893,
ENSG00000280987, ENSG00000281010, ENSG00000281126, ENSG00000281311, ENSG00000281641, ENSG00000282278, ENSG00000282501, ENSG00000282527, ENSG00000282827, ENSG00000282836, ENSG00000282840, ENSG00000282933, ENSG00000282988, ENSG00000282996, ENSG00000283023, ENSG00000283108, ENSG00000283143, ENSG00000283179, ENSG00000283201, ENSG00000283208, ENSG00000283224, ENSG00000283228, ENSG00000283233, ENSG00000283251, ENSG00000283269,
ENSG00000283273, ENSG00000283321, ENSG00000283332, ENSG00000283352, ENSG00000283403, ENSG00000283515, ENSG00000283580, ENSG00000283590, ENSG00000283619, ENSG00000283635, ENSG00000283663, ENTPD1-AS1, ENTPD2, ENTPD3-AS1, ENTPD6, ENTPD7, ENTPD8, ENTR1, ENTREP2, ENTREP3, ENY2, EOLA1, EOLA1-DT, EOLA2, EOLA2-DT

Factor: ZSCAN22 (zinc finger and SCAN domain containing 22)
